intracellular sodium ion homeostasis
Canis lupus familiaris, Gene Ontology annotations

A homeostatic process involved in the maintenance of a steady state level of sodium ions within a cell.

Identifier: GO:0006883
Synonyms: cellular sodium ion homeostasis
Parent terms: is a intracellular monoatomic cation homeostasis; is a sodium ion homeostasis
Aspect: biological process
Evidence codes: IBA biological aspect of ancestor; IEA electronic annotation

Genes annotated directly (2):
- ATP1A1 (ATPase Na+/K+ transporting subunit alpha 1): involved in, IEA; IBA
- ATP4A (ATPase H+/K+ transporting subunit alpha): involved in, IEA; IBA

Genes annotated directly: involved in, IBA; IEA (4):
ATP12A, ATP1B1, ATP1B3, ATP4B

Genes annotated directly: involved in, IEA (9):
ATP1A2 ATP1A3 ATP1B2 SCNN1A SCNN1B SCNN1G SLC8A1 SLC9A1 SLC9A3
